# hsa-miR-542-5p

Organism: Homo sapiens
Source: Harmonizome dataset TargetScan Predicted Conserved microRNA Targets
Set type: microRNA
Association: target gene-microRNA associations predicted using conserved miRNA seed sequences
Measurement: association by computational motif search

Genes (7):
TBR1, HSPG2, NETO1, RCE1, MYLK2, SEPTIN1, RC3H1

Link: http://www.targetscan.org/cgi-bin/targetscan/vert_70/targetscan.cgi?mirg=hsa-miR-542-5p
